negative regulation of eosinophil migration (GO:2000417)
Mus musculus, miEAA, GO Annotations indirect mature

microRNAs (34):
- mmu-miR-1194
- mmu-miR-3110-5p
- mmu-miR-302d-3p
- mmu-miR-5101
- mmu-miR-150-5p
- mmu-miR-30b-5p
- mmu-miR-3085-3p
- mmu-miR-3064-5p
- mmu-miR-5125
- mmu-miR-302a-3p
- mmu-miR-30a-5p
- mmu-miR-30c-5p
- mmu-miR-384-5p
- mmu-miR-30e-5p
- mmu-miR-1896
- mmu-miR-3087-3p
- mmu-miR-713
- mmu-miR-30d-5p
- mmu-miR-24-3p
- mmu-miR-653-5p
- mmu-miR-291a-5p
- mmu-miR-3471
- mmu-miR-3470b
- mmu-miR-3106-5p
- mmu-miR-291b-5p
- mmu-miR-302b-3p
- mmu-miR-105
- mmu-miR-295-3p
- mmu-miR-5127
- mmu-miR-291a-3p
- mmu-miR-546
- mmu-miR-294-3p
- mmu-miR-129-2-3p
- mmu-miR-129-1-3p
